Organism: Homo sapiens
Source: Probes & Drugs

Targets (8):
- FFAR4 (free fatty acid receptor 4): cellular pActivity 6.23
- GLP1R (glucagon like peptide 1 receptor): cellular pActivity 6.31
- GPR119 (G protein-coupled receptor 119): cellular pActivity 6.97
- MAPT (microtubule associated protein tau): biochemical pActivity 4.65
- P2RY10 (P2Y receptor family member 10): antagonist
- RORC (RAR related orphan receptor C): biochemical pActivity 4.8
- S1PR2 (sphingosine-1-phosphate receptor 2): antagonist; biochemical pActivity 7.77; cellular pActivity 7.2
- S1PR5 (sphingosine-1-phosphate receptor 5): biochemical pActivity 8.89

Compound: JTE 013
